Transcription factor: POGK (pogo transposable element derived with KRAB domain)
Species: Homo sapiens
Database: ChEA3 tissue library, cervix
Content: genes co-expressed with the factor in samples of this tissue

Co-expressed genes (300):
ZNF740, ZNF398, TRIM27, ZNF507, ZNF239, CNTF, CPSF7, DDX31, RP11-114F3.5, AMER1, POLR1B, SP1, XPOT, XPO5, PARP6, NR2C2, METTL3, NEU3, MKRN2OS, NUDT13, CRYZP1, NLE1, RP11-210N13.1, SLC10A5, VPS4A,
ZKSCAN8, HEATR1, ANAPC5, ZFP62, IL17RB, ZSCAN29, GNL3, RBM12B, MACROH2A1, UMPS, TUBG1P, CHML, ASB14, PTCD2, TSR1, TTI1, MLH3, RP5-1065J22.4, ZSCAN12, GTF3C4, ZBED10P, SLC46A1, CPSF6, UTP25, TCERG1,
GTPBP2, STC2, SF3B3, ASXL1, CTC-422A18.2, AHCTF1, SRSF1, NAA40, EXOSC2, ZNF621, ZNF324B, ZNF623, PTCD3, SETD6, GEMIN4, SPATA12, SLC38A1, DHX15, MPI, CSGALNACT1, CCT6A3P, HIF1AN, TUBGCP4, WASH5P, RBAK,
KIAA0753, SPIN3, SDHAP2, DELE1, FANCI, LSG1, ZBTB35, MTHFSD, FAM156A, NUP153, TADA1, FNBP4, CEBPG, SLC7A6, SCO1, DPH7, RP11-175P13.3, MCM3, RTL10, ZBED8, CDCA7, IPO9, RORC, RNF169, SFPQ,
TEX2, MKS1, PHB1P9, KHNYN, RP11-227D13.2, DDI2, RP11-163E9.1, TUBB8P1, CDC6, DUSP5P1, SCML2, CORT, FAN1, CH17-258A22.4, MRPS30, ACCS, GCFC2, POLR3E, FBXO9, NSD1, CEP152, DCAF8, KIF21A, PAN2, BRCA1,
OTUD3, ZNF767P, APOBEC2, CEP85, UBE2G2, LETMD1, PRMT3, ZXDA, ZNF202, OR7E162P, RP11-278C7.2, MRRF, ZNF852, RP11-536L3.4, ZC3HAV1L, NFATC2IP, HNRNPH1, RP11-231P20.5, ANKRD61, TARBP1, LRPPRC, MBLAC2, SMG9, YY2, ACSBG2,
PPRC1, SLC25A36, FAM219B, C15orf62, SDHAP3, TRIM35, SRSF2, CHTOP, ZSCAN9, AC024560.3, ZBTB37, KNTC1, ALG10B, TASOR2, FBXL4, RP11-577H5.1, CEP295, ASIP, HEATR6, SMYD4, POFUT3, TMCO6, ZBTB5, TSEN2, E2F8,
IMMP1LP1, CREBZF, NAA25, CHDH, EWSR1, ANAPC1, IREB2, PHF12, TLCD3A, NTAN1P2, MAT2A, RP11-493E3.1, NFXL1, ZNF300, REV1, IARS1, EXOG, WDR35, RP11-192M23.1, DCLRE1A, RCOR3, UBE2V2P3, SLF1, CCNYL2, XPO6,
ACAD9, ZSCAN20, ZNF770, SLC35G1, RFWD3, RMP64, SEMA6D, ZNF587B, XPNPEP1, MRPS25, OTULIN, GREB1L, RP11-30L15.4, AC064850.4, BTAF1, MSH6, SRD5A1, SRSF10, DMD, VPS33B, C11orf16, MYC, SLC22A5, HSPA8P19, XPO1,
NIPA1, CTPS1, RP11-573M3.3, ZNF592, CIAO1, GOLGA8B, EIF3FP1, POLL, PUS7L, SHTN1, MSL1, ICE1, RGPD8, RFC4, MYO19, RLIM, DCAF1, INTS10, MMS19, RP11-483M24.2, DNM1L, DDX39B, RP11-564D11.3, PMS2, COG8,
COX11, ANGEL1, OR7E128P, TOP3A, TOPBP1, KLHL11, SIAH3, PABPC4, CPS1, ACKR4, RP11-62C3.8, ASB9P1, ITPRID2, LOXL3, TRAF5, CMTM4, PUS7, MSTO1, MARS2, MED22, POLR1A, ZNF749, CAPN7, GEMIN5, TICRR,
ZBED5, MTX3, INO80, KIF23, MCM8, ATR, FBXW2, NR2C1, LRP8, ECPAS, RBM28, RBM12, ZNF473, RFC5, LIG3, SMYD2, RPL7P17, ZBTB14, DIS3L, NUP205, ARFGEF2, WASH3P, MTRR, AUNIP, SPATA31H1
